Organism: Arabidopsis thaliana
Source: Gene Ontology annotations
Aspect: cellular component
Evidence codes: IEA electronic annotation; TAS traceable author statement

Genes annotated directly (2):
- petA: part of, TAS PMID:7923416
- PETC (photosynthetic electron transfer C): part of, TAS PMID:12040099

Genes annotated directly: part of, IEA (4):
- AT2G26500
- petG
- petL
- petN

GO term: cytochrome b6f complex
Complex that transfers electrons from reduced plastoquinone to oxidized plastocyanin and translocates protons from the stroma to the lumen. The complex contains a core structure of three catalytic subunits: cytochrome b, the Rieske iron sulfur protein (ISP), and cytochrome f, which are arranged in an integral membrane-bound dimeric complex; additional subunits are present, and vary among different species.
Identifier: GO:0009512
Synonyms: cyt b(6)f complex; cyt b6-f complex; cyt b6/f complex; cyt b6f complex; cytochrome b(6)f complex; cytochrome b6-f complex
Parent terms: is a cytochrome complex; part of thylakoid
